# Pkib

Organism: Mus musculus
Source: miEAA, miRTarBase mature

microRNAs (16):
mmu-miR-3112-5p, mmu-miR-344e-3p, mmu-miR-466q, mmu-miR-3071-5p, mmu-miR-429-3p, mmu-miR-381-3p, mmu-miR-200c-3p, mmu-miR-374b-5p, mmu-miR-539-3p, mmu-miR-376b-3p, mmu-miR-344d-3p, mmu-miR-369-3p, mmu-miR-669f-3p, mmu-miR-410-3p, mmu-miR-335-3p, mmu-miR-200b-3p
